Transcription factor: COPS2 (COP9 signalosome subunit 2)
Species: Homo sapiens
Database: TransmiR v3, ChIP-seq

Level 1: binding at a predicted promoter (6):
- hsa-mir-3648-1
- hsa-mir-6724-1
- hsa-mir-10401
- hsa-mir-6724-3
- hsa-mir-12136
- hsa-mir-8089

Level 2: binding at a promoter supported by high-throughput data (1):
- hsa-mir-33a
